Intracellular Signalling Through Histamine H2 Receptor and Histamine
Rattus norvegicus, PathWhiz, Enrichment Map gene sets

Identifier: PW000449
Note: members projected from human orthologs

Genes (6):
Adcy2, Creb1, Gnb1, Gngt1, Ppp1ca, Prkacb
